autophagosome assembly
Schizosaccharomyces pombe, Gene Ontology annotations

The formation of a double membrane-bounded structure, the autophagosome, that occurs when a specialized membrane sac, called the isolation membrane, starts to enclose a portion of the cytoplasm.

Identifier: GO:0000045
Synonyms: autophagic vacuole assembly; autophagosome biosynthesis; autophagosome formation
Parent terms: is a organelle assembly; is a autophagosome organization
Child terms with annotated genes: protein localization to phagophore assembly site (6); engulfment of target by autophagosome (1); substrate localization to autophagosome (4)
Aspect: biological process
Evidence codes: EXP inferred from experiment; IBA biological aspect of ancestor; IEA electronic annotation; IMP mutant phenotype; ISO sequence orthology

Genes annotated directly (7):
- hva22 (ER membrane organization protein, HVA22/TB2/DP1 family protein): involved in, IMP (happens during cellular response to starvation) PMID:37553386
- atg101 (protein Atg101): involved in, IMP PMID:26030876; IBA
- atg12 (autophagy-associated ubiquitin-like modifier Atg12): involved in, IEA; IBA
- atg13 (autophagy-associated protein kinase regulatory subunit Atg13): involved in, IEA; ISO
- atg9 (autophagy-associated protein Atg9): involved in, ISO
- atg11 (autophagy associated protein kinase regulator Atg11): involved in, IEA; IBA
- atg2 (autophagy-associated protein Atg2): involved in, EXP PMID:37553386; IBA

Genes annotated directly: involved in, IBA (14):
atg1 atg10 atg14 atg17 atg3 atg4 atg5 atg6 atg7 atg8 emc6 pik3 vac8 ypt1

Further genes annotated to more specific terms (8):
atg1801, atg1802, atg1803, atg43, epr1, phb1, phb2, ryh1
